CTD Gene-Chemical Interactions
Organism: Homo sapiens
Source: Harmonizome
Chemical-gene interactions curated from literature

## D-161 compound
Genes: SLC6A2, SLC6A3, SLC6A4

## 9-(2-hydroxy-3-nonyl)adenine
Genes: CCL2, IL13, PDE8B

## N-cyano-1-((3,4-dimethoxyphenyl)methyl)-3,4-dihydro-6,7-dimethoxy-N'-octyl-2(1H)-isoquinoline-carboximidamide
Genes: ABCB1

## N-methyl-1-(1,3-benzodioxol-5-yl)-2-butanamine
Genes: COMT, CYP2D6, CYP3A4

## (2,3,5,6-tetrafluoro-4-methoxymethylphenyl)methyl-2,2-dimethyl-3-(1-propenyl)cyclopropanecarboxylate
Genes: NR1I3

## Sulfur Compounds
Genes: GSTM1, GSTT1

## methyl isothiocyanate
An isothiocyanate having a methyl group attached to the nitrogen. (Chemical Entities of Biological Interest Ontology, CHEBI_78337)
Genes: IL10

## acylfulvene
Genes: GSR, PTGR1

## naphthalene 1,2-oxide
An arene epoxide that has formula C10H8O. (Chemical Entities of Biological Interest Ontology, CHEBI_52431)
Genes: ALB

## 1-(2-(diphenylmethoxy)ethyl)-4-(3-phenyl-2-propenyl)piperazine
Genes: ADRA1B

## Endocrine Disruptors
Genes: AR, PGR

## 7-acetoxy-6,7-dihydro-6-(4-methoxyphenyl)pyrrolo(2,1-d)(1,5)benzothiazepine
Genes: NR1I2, NR1I3

## (N-N'-bis-(2-(1H-indol-3-yl)-ethyl)-N,N'-bis-(3-thiomorpholin-4-yl-propyl)-phthalamide)
Genes: TACR1, TACR2, TACR3

## eupatorin-5-methyl ether
Genes: AHR, CCND1, CDKN1A

## copper histidine
Genes: NFKB1, NOS2, RELA, TNF

## 2-methyl-1,4-benzoquinone
Genes: CASP3

## L 748,337
Genes: ADRB3

## copper pyruvaldehyde bis(N(4)-methylthiosemicarbazone) complex
Genes: ALB

## Lactose
Genes: CAT, LGALS3, SOD1

## phenyl salicylate
A benzoate ester that is the phenyl ester of salicylic acid. (Chemical Entities of Biological Interest Ontology, CHEBI_34918)
Genes: ESR1

## GR 73632
Genes: TAC1, TACR1, TRPV1

## 5-(4-(3-(4-cyclohexyl-2-propylphenoxy)propoxy)phenyl)-1,3-oxazolidine-2,4-dione
Genes: CYP2C19, CYP2C8, CYP3A4

## ethyl ferulate
Genes: HMOX1

## 2-octyl-4H-1,3,2-benzodioxaphosphorin-2-oxide
Genes: MGLL, PNPLA6

## 8,9-dihydro-8-(S-glutathionyl)-9-hydroxyaflatoxin B1
A member of the class of aflatoxins that is 8,9-dihydro-9-hydroxyaflatoxin B1 having an S-glutathionyl moiety attached at position 8. (Chemical Entities of Biological Interest Ontology, CHEBI_2505)
Genes: GSTA3

## 5-(4-((6-(allyloxy)-2,5,7,8-tetramethylchroman-2-yl)methoxy)-3-methoxybenzylidene)thiazolidine-2,4-dione
Genes: AR, CCND1, KLK3, SP1, TAF1

## Fibrinolytic Agents
Genes: LDHA

## 9,10-dihydro-9,10-dihydroxybenzo(a)pyrene
Genes: CYP1A1, TNF

## Benz(a)Anthracenes
Genes: TP53

## 2,2-di(4-methacryloxyphenyl)propane
A bisphenol that is bisphenol A condensed with two molecules of methacrylic acid. (Chemical Entities of Biological Interest Ontology, CHEBI_34579)
Genes: AR, ESR1, NR1I2, NR1I3, PGR, PTGS2

